# dichotomous subdivision of terminal units involved in mammary gland duct morphogenesis

Organism: Rattus norvegicus
Source: Gene Ontology annotations
Aspect: biological process
Evidence codes: ISO sequence orthology

The process in which the terminal end of a mammary duct bifurcates.

Genes annotated directly (2):
- Tfap2c (transcription factor AP-2 gamma): acts upstream of or within, ISO
- Areg (amphiregulin): acts upstream of or within, ISO

Identifier: GO:0060598
Synonyms: primary mammary duct branching
Parent terms: is a dichotomous subdivision of an epithelial terminal unit; part of branch elongation involved in mammary gland duct branching
